negative regulation of fatty acid oxidation
Homo sapiens, Gene Ontology annotations

Any process that stops, prevents, or reduces the frequency, rate or extent of fatty acid oxidation.

Identifier: GO:0046322
Synonyms: down regulation of fatty acid oxidation; down-regulation of fatty acid oxidation; downregulation of fatty acid oxidation
Parent terms: is a negative regulation of fatty acid metabolic process; is a regulation of fatty acid oxidation
Regulates: negatively regulates fatty acid oxidation
Child terms with annotated genes: negative regulation of fatty acid beta-oxidation (5)
Aspect: biological process
Evidence codes: IEA electronic annotation; IMP mutant phenotype; ISS sequence or structural similarity

Genes annotated directly (7):
- ACACB (acetyl-CoA carboxylase beta): involved in, IEA
- ACADL (acyl-CoA dehydrogenase long chain): involved in, ISS
- ACADVL (acyl-CoA dehydrogenase very long chain): involved in, ISS; IEA
- APPL2 (adaptor protein, phosphotyrosine interacting with PH domain and leucine zipper 2): involved in, ISS; IEA
- DGAT2 (diacylglycerol O-acyltransferase 2): involved in, IEA
- SIRT4 (sirtuin 4): involved in, IMP PMID:24043310; ISS; IEA
- SOX9 (SRY-box transcription factor 9): involved in, ISS; IEA

Further genes annotated to more specific terms (4):
AKT1, ETFBKMT, MFSD2A, PLIN5
